USF1 (upstream transcription factor 1)
Homo sapiens, ChEA3 tissue library, skin

Content: genes co-expressed with the factor in samples of this tissue

Co-expressed genes (300):
SLC25A48, HMGN1P14, CELF5, RPS3AP46, GPR35, GBP1P1, SCUBE1, EMX2, LRRC37A, CDKL1, DPP6, ADRB1, CELF4, ZNF66, EFR3B, SULT1A1, GCM1, HTATSF1P1, ZNF688, AC091493.1, LMO3, PCNX2, RP4-569D19.5, HES7, CD3G,
FAM110D, SIAE, LRRC4C, PPM1N, MYO3B, CTC1, PPIL6, FOXB1, ARHGAP44, CTD-2062F14.2, RP11-451G4.2, RPS2P45, ZNF414, CNKSR2, MTHFD2P1, TMC5, CFAP157, TRIM72, SUZ12P1, DAW1, RP11-93O17.2, NIFKP4, AC008686.1, MMACHC, C16orf54,
ABC7-42418200C9.1, DOK2, GPR85, BCDIN3D, LYPD4, MIR9-1HG, LLNLF-187D8.1, PCDHB1, ZNF333, TBR1, CACNA1A, GDPGP1, RPGRIP1, SERAC1, SYCP3, KLLN, SYT12, PCSK6, AFMID, HINT3, TRIM41, ELAVL3, GRIA4, IL1RAPL1, RNASEH2B,
RHD, RP5-928E24.4, UBTFL9, FGF8, SFI1, AC004386.4, RP11-628J14.1, ALG14, CSF2RA, OPRK1, PGBD4, CACNA1E, KXD1, MIA2, PDGFA, TIMM50, SLC60A2P1, PCDH17, CRB1, ANKRD13D, SIX3, RP11-43P5.1, SHOX, CAMK2B, MYOG,
RP5-994D16.11, RP11-350G24.2, SPATA4, ZSWIM1, PIGX, PTGIR, AMER3, FBXL17, RP11-113I24.1, GPLD1, MDGA2, UBTFL11, CDC42SE1, GNPTAB, C9orf78, HNF1B, DLX6, RSRC1, ZNF578, ATP8A2, RP11-820K3.2, PCDHGB6, ANKS4B, PAK5, MON1B,
ZNF268, PPIAL4G, DCUN1D3, KCNJ3, SLC26A4, CHST5, GRM3, NOL4, RHOXF2B, PPARA, FGF18, PDE11A, RP11-154D6.2, CCNC, CCNDBP1, U2AF1L4, STAG2, CNR2, ZC2HC1C, MS4A10, SHROOM1, ARID3A, RP11-5C23.4, RP11-475F14.1, RP11-317O24.3,
IGLVVII-41-1, RP1-207H1.2, RP11-373F14.2, CH17-223I5.10, IGHVIII-25-1, WI2-2221J1.1, RP11-856M7.7, RP11-598G2.1, AC097463.2, RP11-139F9.1, GU182338.2, RP11-269M20.2, CTC-281M20.3, LL22NC03-102D1.16, IGHVIII-67-3, UBDP1, RP11-5K16.3, GU182343.7, AC017019.1, SLC25A1P2, RP11-586K12.7, RP1-81D8.6, RAB9AP5, RP11-726G23.8, AC137527.2,
RPS28P1, GNG5P1, NUP210P2, RP11-413N13.1, RP11-363E6.1, RP11-27G13.5, RP11-284H12.1, CTD-3216D2.4, AC137675.1, ELOCP10, ELOCP34, RAB12, AC008641.1, ELOCP12, ELOCP6, USP9YP33, IGHVIII-26-1, TSPY23P, AC009892.2, RP4-655C5.7, IGHVIII-5-1, IGLV3-31, GU182352.6, AC005176.3, KRT18P53,
IGHD3OR15-3A, IGHD3OR15-3B, RP11-272G22.1, USP9YP35, TRIM60P10Y, AC007967.2, USP9YP16, RP11-529J17.5, REXO1L9P, RP11-468N14.8, RP11-586K12.5, IGHVII-67-1, CTD-2057D4.2, RP11-76H14.5, RP4-608O15.4, RP11-1437A8.2, RP11-395E19.5, TRAPPC2P8, NMTRS-TGA3-1, DNAJC19P2, AC010518.3, RP5-1114G22.1, AC006445.1, AC005042.1, AC006499.9,
AC008622.1, AC009121.1, AC011380.1, AC012363.1, AC016734.1, AC018902.1, AC022210.1, AC026449.1, AC055866.1, AC063956.1, AC063956.2, AC069499.1, AC073130.2, AC104581.1, AC105009.1, AL138751.1, AL158839.1, AL162426.1, AL356135.1, AP001888.1, CH17-184J24.2, CH17-184J24.3, CH17-184J24.4, CH17-220P3.1, CH17-220P3.2,
CH17-220P3.3, CR759815.1, CR847794.1, CT476828.15, CT476828.7, CT476828.8, GU182339.6, GU182343.5, GU182351.11, GU182354.3, GU182354.5, GU182358.3, IGHD1-1, IGHD1-14, IGHD1-20, IGHD1-26, IGHD1-7, IGHD1OR15-1A, IGHD1OR15-1B, IGHD2-21, IGHD4-11, IGHD4-17, IGHD4-23, IGHD4-4, IGHD4OR15-4A,
IGHD4OR15-4B, IGHD5-12, IGHD5-18, IGHD5-24, IGHD5-5, IGHD5OR15-5A, IGHD5OR15-5B, IGHD6-13, IGHD6-19, IGHD6-25, IGHD6-6, IGHD7-27, IGHV1OR16-2, IGHVIII-22-2, REXO1L10P, RP1-66C13.2, RP11-145M9.2, RP11-147B8.3, RP11-157B13.10, RP11-23E10.5, RP11-324E6.8, RP11-32B5.4, RP11-483E23.12, RP11-536P16.11, RP6-166C19.17
